Organism: Homo sapiens
Source: Human Reference Atlas ASCT+B tables
Organ: eye
References: https://doi.org/10.1016/j.cell.2019.01.004; https://doi.org/10.1016/j.brainres.2007.06.007; https://doi.org/10.1016/j.exer.2016.01.002

Gene markers (8):
CABP5, GRIK1, GRM6, OTX2, PRKCA, TRPM1, VSX1, VSX2

Protein markers (5):
- Aquaporin 0
- G protein subunit alpha o1
- Islet-1
- recoverin
- visual system homeobox 2

Cell type: Bipolar Cell, eye
Located in: inner nuclear layer
